# GOBP_REGULATION_OF_CENTRIOLE_ELONGATION

Organism: Mus musculus
Source: MSigDB 2026.2.Mm, GO biological process

regulation of centriole elongation

Members (9):
Vps4b, Chmp2a, Poc1b, Cep120, Ppp1r35, Cep295, Poc5, Ccdc15, Cpap

Exact source: GO:1903722
